# integrin binding involved in cell-matrix adhesion

Organism: Bos taurus
Source: Gene Ontology annotations
Aspect: molecular function
Evidence codes: IEA electronic annotation; IPI physical interaction; ISS sequence or structural similarity

Any integrin binding that occurs as part of the process of cell-matrix adhesion.

Genes annotated directly (4):
- EMILIN1 (elastin microfibril interfacer 1): enables, IEA
- ITGB1 (integrin subunit beta 1): enables, ISS
- MADCAM1 (mucosal vascular addressin cell adhesion molecule 1): enables, IEA
- SVEP1 (sushi, von Willebrand factor type A, EGF and pentraxin domain containing 1): enables, IEA

Complexes and other annotated entities (1):
- Tenascin-X complex: enables, IPI PMID:10469149

Identifier: GO:0098640
Parent terms: is a integrin binding; is a cell-matrix adhesion mediator activity
